LINC01531
Homo sapiens, Enrichr library lncHUB lncRNA Co-Expression

Set type: genes whose expression correlates most with the named gene across public RNA-seq samples
Resource: https://amp.pharm.mssm.edu/lnchub/

Genes (100):
ABCB5, ABR, ACCSL, ALX1, AP1S2, ARMC9, ASB11, ATP10A, BIRC7, C10orf90, C12orf76, CA14, CABLES1, CAPN3, CCDC140, CDK2, CHAC1, CHSY3, CITED1, CLCN7, CPEB2, CRTAC1, EFCAB5, ELFN1, EXOC3,
FAM53B, FFAR3, GAPDHS, GLMP, GPR137B, GPR143, GPR42, GYPC, HACD1, HACL2, HSPB2, HTR2B, IRF4, KCNAB2, KLHL38, LGI3, LONP2, LRMDA, LRRC39, LRRN4CL, METTL9, MIMS2, MITF, MLANA, MRPL44,
NANOS1, NOX5, NT5DC3, OCA2, OSTM1, P2RX7, PARVB, PAX3, PIN4, PIP4K2A, PIR, PLXNC1, PNMA3, PNMA6A, PRKG2, R3HCC1L, RAB38, RASGRP3, RENBP, RGS12, RGS20, RTTN, SDCBP, SGCD, SIAH1,
SLC24A5, SLC6A17, SLC7A8, SNX8, SOCS6, SOS1, SOX1, SOX10, SPACA1, ST3GAL4, ST3GAL6, ST6GALNAC2, STAM, STK32A, TBC1D16, TMEM200C, TNFRSF14, TRPM1, TSPAN10, TUBA8, TYRO3, TYRP1, VAT1, VPS53, WDR81
